Phenotype: Tritanomaly
Species: Homo sapiens
Database: Human Phenotype Ontology gene annotations
Description: Difficulty distinguishing between yellow and blue, possible related to dysfunction of the S photopigment.
Identifier: HP:0000552
Synonyms: Blue yellow color blindness; Blue yellow colour blindness; Blue-yellow dyschromatopsia; Dyschromatopsia, blue-yellow
Parent terms: is a Anomalous trichromacy

Genes with this phenotype in their diseases (9):
- C1QTNF5 (C1q and TNF related 5): Late-onset retinal degeneration (ORPHA:67042, occasional)
- DNM1L (dynamin 1L): optic atrophy 5 (OMIM:610708)
- GUCY2D (guanylate cyclase 2D, retinal): night blindness, congenital stationary, type1i (OMIM:618555, 2/5)
- NR2E3 (nuclear receptor subfamily 2 group E member 3): retinitis pigmentosa 37 (OMIM:611131)
- OPA1 (OPA1 mitochondrial dynamin like GTPase): optic atrophy with or without deafness, ophthalmoplegia, myopathy, ataxia, and neuropathy (OMIM:125250); autosomal dominant optic atrophy, classic form (OMIM:165500)
- OPA3 (outer mitochondrial membrane lipid metabolism regulator OPA3): Autosomal dominant optic atrophy and cataract (ORPHA:67036, occasional)
- OPN1SW (opsin 1, short wave sensitive): blue color blindness (OMIM:190900); Tritanopia (ORPHA:88629, frequent)
- POC1B (POC1 centriolar protein B): cone-rod dystrophy 20 (OMIM:615973, 2/3)
- RBP4 (retinol binding protein 4): progressive retinal dystrophy due to retinol transport defect (OMIM:615147, 2/2)
